# Proteasome

Organism: Caenorhabditis elegans
Source: WormEnrichr library KEGG 2019
Set type: genes taking part in a curated pathway

Genes (41):
C10G11.8, dss-1, F37A4.5, F56F11.4, pas-1, pas-2, pas-3, pas-4, pas-5, pas-6, pas-7, pbs-1, pbs-2, pbs-3, pbs-4, pbs-5, pbs-6, pbs-7, psme-3, psme-4, rpn-1, rpn-10, rpn-11, rpn-12, rpn-13,
rpn-2, rpn-3, rpn-5, rpn-6.1, rpn-6.2, rpn-7, rpn-8, rpn-9, rpt-1, rpt-2, rpt-3, rpt-4, rpt-5, rpt-6, T28B8.3, T28B8.4
